nucleotide-excision repair factor 1 complex
Gallus gallus, Gene Ontology annotations

One of several protein complexes involved in nucleotide-excision repair; possesses DNA damage recognition and endodeoxynuclease activities. In S. cerevisiae, it is composed of Rad1p, Rad10p, and Rad14p; in human the subunits are ERCC4/XPF, ERCC1 and XPA, respectively.

Identifier: GO:0000110
Synonyms: NEF1 complex; XPA-ERCC1-ERCC4 complex
Parent terms: is a nucleotide-excision repair complex
Aspect: cellular component
Evidence codes: IBA biological aspect of ancestor; IEA electronic annotation

Genes annotated directly (2):
- ERCC4 (ERCC excision repair 4, endonuclease catalytic subunit): part of, IBA; IEA
- XPA (XPA, DNA damage recognition and repair factor): part of, IBA
